Gene set: TF-1
Species: Homo sapiens
Database: Enrichr library DepMap CRISPR GeneDependency CellLines 2023
Set type: genes whose CRISPR knockout reduces the fitness of a cancer cell line
Resource: https://depmap.org/

Genes (573):
PFAS, LIG1, LMNA, C17orf58, LIAS, SFTA2, HEATR3, ZNHIT1, THOC6, H1-2, KMT2D, IMMT, RFK, ATP6V0A1, MRPL15, CCDC184, ANKRD11, CCNC, TMT1A, KCTD10, LCN15, CSF2RB, CIRSR, KRT80, MARCHF5,
MRPL24, PRRC2A, RBM5, PDZK1, ZMIZ1, SMAGP, MEMO1, DICER1, MED24, TMEM53, MYG1, TMEM41B, ADNP, SOS1, DPM3, IPPK, GNG5, RTTN, CNEP1R1, CCNE1, COASY, ATP6V0E1, SHC1, HSD17B4, PEX1,
SHOC2, MICOS10, MED23, SCAF1, NDUFA13, MED25, ZFP36L2, NUDT16L1, PDSS1, HAPSTR1, FAM186A, TWNK, CYB5B, GATAD2A, METTL23, AQP2, THAP3, RUNX1, ATP23, PRR7, MIOS, CAMLG, GCN1, CNN2, ARID4B,
MPV17L2, MRPS7, RBM15, SLC25A38, CRYGD, RRAD, RNF168, TMX2, RBM34, CTAGE9, NFKBIE, MAP2K2, IDH3A, TAFAZZIN, ACD, DHX40, DDA1, VPS54, TNS2, DAND5, TSPYL5, BRD2, APC, CCDC137, OLFML3,
FBXW7, MED19, NCOR1, TMEM127, LAMTOR4, CIT, SPRED3, JAK2, H3C4, DLD, HUS1, OTUD5, CHCHD5, BCDIN3D, ATP5ME, UBA5, PRDM10, USP14, MYB, UBE2A, STARD7, CNOT7, SOCS5, HID1, ZFPM1,
MCCD1, MIMS1, GFM1, UBE2K, DYNLT2B, COG7, OGFR, TRMT6, KLHL11, MNT, RCC1L, SLC1A5, CHKA, SDHA, KNTC1, TRABD2B, CSH2, ATRX, NFE2L3, CSDE1, PQBP1, CNOT2, CHTF18, STAG2, FLI1,
RSRC2, UBE2S, XXYLT1, TKT, SUZ12, MPRIP, TSLIG3B, GSE1, MARCHF6, ANGPTL6, RHOA, RANBP1, MMACHC, COX11, ERAL1, WDTC1, PDCD6, DDRGK1, TADA3, NUP58, HSD17B10, SMARCA4, HES1, CAB39, SETD5,
PROCA1, ARHGEF5, PBRM1, MT2A, PC, DPY19L2, ADAT3, SREBF1, CYC1, KHDC4, VPS29, NME2, TRNP1, RNF31, YIPF5, FBLIM1, WRAP73, TADA1, CCDC144A, MANF, MRPL3, PMM2, GZMH, TRNAU1AP, MRPL28,
COG4, MRPL58, STAMBP, TCERG1, KLF7, OGA, KIFBP, ASIC1, ATP2B1, KDM5A, WAC, WT1, COX5B, GAB3, GPIHBP1, TUFM, RAB7A, MRM2, TFAP4, RANBP3, HAPLN4, XRCC1, CHD8, ZNF143, FAF2,
SLC2A1, TMEM167A, OR1D5, GOT2, RIPK3, ZC3H13, WDR48, COA5, CLPB, GON4L, YJEFN3, PAXIP1, USF2, SDHB, KIF14, MRPL16, CARM1, PPP6R3, RPP25L, ETV6, EMC1, STXBP3, PLA2G12A, PTP4A2, SIGLEC11,
CDS2, EGR2, SCG5, RNF123, DDN, MAP1LC3B, CHTF8, PRDX2, NFATC2IP, FAM186B, PRORP, VPS45, DROSHA, MED10, MRPS30, NSRP1, MRPL19, DMXL1, FASN, KEAP1, CEP131, SMG8, SMARCC1, CAND1, CEP43,
MBTD1, SLC38A2, DNLZ, ASPM, TIE1, CHCHD3, HEXIM1, MBTPS2, LRRC37B, RBSN, MTR, RMI2, ADSS2, MT1G, AXIN1, UBR5, UMPS, UQCR10, SETD1B, LUC7L2, PMVK, LMO2, NXT1, FAAP20, HSD17B12,
SYNCRIP, HSF1, CDC25A, ISYNA1, GOLGA6B, VPS53, BRD7, BCAP31, LLPH, EPOP, DSCC1, CACNB3, DHODH, STX4, MIIP, DRG1, ANAPC13, MTHFD1, BAP1, TOR2A, UBB, PHF12, HNRNPD, SNAP29, INTS14,
NMNAT1, CD276, CEP350, LRRC37A2, GATA2, MYLIP, ABCD1, GATA1, PDCL, DUSP12, PIWIL3, OLA1, CC2D1B, KRAS, TROAP, KAT7, PRCC, MEAF6, PDCD6IP, CNIH4, FIS1, FARS2, UBE2Z, H2BC3, SIVA1,
NIPBL, DYNC1LI1, ATIC, DMRTA2, NAMPT, CCAR2, GFI1B, ENO1, SETD2, UFM1, RIT1, PTTG1, COQ2, PICALM, PEX5, SETX, MZT2A, DCAF15, AP1G1, IER3IP1, AK2, FOXK1, SLC39A10, GOLGA7, RPUSD3,
TMEM216, MACROH2A1, EPG5, DYNLT1, BRAF, PRPF39, ZEB2, ID1, MYO18A, EIF2AK4, EIF4H, DPY30, LAGE3, UBAP2L, TADA2B, MYLK2, EXOC8, KCTD5, PEX13, TSC22D2, EHMT2, MRPL46, PRAMEF18, TAF5L, ZNF593,
MRPS28, CACYBP, SPI1, HARS2, INTS10, KRT4, MTF1, TAF6L, EP300, ZNF592, VPS52, USP18, FAR2, KDM8, MRPS18B, STEAP3, DERL2, TAF13, SMIM7, MMGT1, UBE2V1, OR1E2, STARD3, PCM1, GLS,
ABHD15, ITPK1, COX4I1, BLM, MEF2C, MUC20, PDCD5, OR6C6, UNC50, SLF2, ODR4, UBR2, VTI1B, HDAC7, BRMS1, COX6B1, RAF1, EMC8, MRPS6, PTMS, DUXA, GGNBP2, POLR3D, RARS2, ZNF658,
MRPL12, PIGH, PEX6, TYRO3, ZMYND8, NRAS, PPP4R3A, CMIP, ARID2, UFL1, PLEKHM1, LANCL3, TIMM8A, SNX22, SLC20A1, RAB10, COG2, GANAB, APRT, COX10, HNRNPR, GART, ATP5MC1, FPGS, WNT1,
TRIM46, MAPKAPK5, MRPL17, RBM10, MRPL50, AIFM1, LTB4R, ACTR5, EMC4, DNAJB6, SEC24C, ATP1B3, GDF1, TWF1, REV3L, CBFB, FGFBP3, OR4C46, ZNF281, LDB1, TIMM17A, PAGR1, SPIC, IMPDH2, SLC7A1,
MRTFA, ARPP19, CPAMD8, SCAF11, PHIP, PEX10, CAD, ASS1, DPM2, RABIF, MYBL2, MAF1, IGFLR1, CHTOP, MROH6, MRPL14, RCOR1, MRPL48, SSBP3, NAA30, FXYD1, RIF1, TRUB2, IFRD2, SINHCAF,
TRAF2, RNF40, TMSB10, TADA2A, PBX2, SAMD4B, FANCM, MAPRE1, ADRM1, DLST, CA5A, SCYL1, ZZZ3, VPS16, PRKCSH, TOR1AIP2, CXXC1, PARL, RFWD3, COG6, CPT2, KIF18B, RAB11A, GNPNAT1, TLCD3B,
PIAS1, POLR1G, E2F3, COX6C, MRPS27, SAP130, YIPF3, MON2, CIAO2A, H3C11, RBM33, YTHDF2, FAM50A, GMNN, REX1BD, SURF4, FAM117A, NISCH, MSL1, PABIR1, LYSET, BRK1, SLC4A7
